# ETV5 (ETS variant transcription factor 5)

Organism: Homo sapiens
Source: ChEA3 tissue library, brain
Content: genes co-expressed with the factor in samples of this tissue

Co-expressed genes (300):
SPRY4, FABP7, CAMK2D, SEPTIN7, DUSP6, PTPRZ1, RHOJ, RAB31, MT-CYB, MAP3K1, TRIB2, SPRY2, DBI, SNRPGP10, SEL1L3, CPNE8, SPRY1, ETV4, CA12, HOPX, ARL6IP1, LIMA1, SEMA6D, ARHGAP31, SRGAP2C,
SLC1A3, PGM3, RGS6, TMBIM6, ADAM9, GAD1, TCF12, ENAH, HAT1, ETV1, CD164, ANXA5, ZNF436, KLHDC8A, SDCBP, BZW1, MIR9-1HG, ITPRID2, CHD9, EPCIP, SUB1, CACNB2, C6orf62, ELOVL2, ZEB1,
ACSL3, ST6GALNAC5, CDC42BPA, SLC35F1, MORF4L1, PTN, ADGRL4, ARHGAP18, PMP22, RSPRY1, RP11-572P18.1, ZMAT3, SLC38A2, PPP1R12A, CALU, B3GALT1, EYA4, IQGAP1, REV3L, SEMA5A, SNTG1, SIPA1L1, ACOX2, CCND2, SLF2,
MMP16, LPP, GNAI3, HNMT, ADM, COLGALT2, SALL3, SOX6, CORO2B, BCAT1, WSB2, CHP1, CALM2, C3orf70, DDAH1, SEPTIN11, DCLRE1C, EIF4E, PTPRG, RNF217, LPCAT2, SERINC5, APC, SPATA6, NBPF14,
HIGD1A, NDP, ABCD3, PTGFRN, STT3A, PLEKHH2, ADAMTS3, EPS8, DDX3X, ELK3, CAP2, FRYL, FAM111A, CAPZA2, NPY, CD44, RAB3GAP2, PRKCA, LRRN3, DCTN4, PON2, HMGCS1, LMO2, NR3C1, ARFIP1,
CALD1, CCL2, SPRED1, ARHGEF6, SRGAP2, DPF3, CDK1, ECI2, DDX5, SEMA6A, FNDC3B, PHLDA1, ARHGAP1, CD59, FLOT2, RP11-234B24.6, SCHIP1, RP11-500M8.7, IBTK, ARSJ, CAP1, JMJD1C, HIVEP3, VPS35, CDK6,
MOXD1, MCC, RCAN1, KAT2B, LDHAL6CP, SCGN, STARD7, ALDH9A1, AC005477.1, DOCK5, FAM171B, SRSF6, PFN2, CAPZA1, TNC, ZNF827, MTMR11, SEPTIN2, KLHL4, LDHB, SCD, KITLG, MT-CO2, SOX9, APOL4,
RC3H2, ILK, PJA2, LAMA4, LGALS3, IDH1, ALK, IL33, DCBLD2, NUDT4, PAPSS1, SLC10A4, ATL3, MED21, CNEP1R1, HTRA4, PRKD3, SFT2D2, SSR1, COPB1, SKIC3, QPCT, STIM2, RDH16, HEG1,
RNF13, NEK6, CTTN, LTBP1, SCN1A, WEE1, GPD2, TBK1, SRGAP2B, OPN1SW, SLC39A9, HSPE1-MOB4, SNX13, MCTP2, SHISA9, SOS2, PPT1, PPP1CB, LRRC8A, AMIGO2, EDEM3, ANKRD10, BCAR3, MBNL1, EIF4G2,
CCDC88A, TFPI, TASOR, SCD5, ANXA1, ROBO2, LAPTM4A, TMEM263, EFHC1, KTN1, PALLD, CHD1, RP11-420K10.1, TMX3, COL11A1, CDCP1, ATRX, HTN1, SAR1B, THOC2, NBPF10, CAPS2, SEZ6L, C1orf226, TMEM50B,
ZMAT1, UBASH3B, BMAL1, SLC4A4, CPD, RRM1, AK4, PATE4, PARP15, SMC2, PAG1, USP9X, RAB11A, NLGN1, PLAT, ROBO1, DNAJC13, MT-ND4, PUS7L, CNIH3, PEX19, MAML2, HEATR5A, DIP2B, ARF6,
MSANTD4, CSNK1A1, POLR2K, GLIS3, STK17A, AP002962.1, OPHN1, SHC4, LDLRAD3, MAMDC2, HSPA8, PARP9, EMC2, LRRTM3, PRKD1, ASTN2, MEGF9, PSMA2, UBA6, CDC42, CRYZ, C1orf56, MYORG, ANXA2, PSMB8
